# Liver_CT1_conventional Dendritic cell

Organism: Homo sapiens
Source: Harmonizome dataset HuBMAP ASCT+B Augmented with RNA-seq Coexpression
Set type: cell type
Association: gene-cell type associations from curated genetic association studies
Measurement: association by various assays and literature curation

Genes (30):
- HK3 (hexokinase 3)
- TYROBP (transmembrane immune signaling adaptor TYROBP)
- RNASE6 (ribonuclease A family member 6)
- MYO1F (myosin IF)
- FGR (FGR proto-oncogene, Src family tyrosine kinase)
- LILRB2 (leukocyte immunoglobulin like receptor B2)
- CYBB (cytochrome b-245 beta chain)
- CD74 (CD74 molecule)
- PLEK (pleckstrin)
- HCK (HCK proto-oncogene, Src family tyrosine kinase)
- LILRA1 (leukocyte immunoglobulin like receptor A1)
- CSF3R (colony stimulating factor 3 receptor)
- ITGAM (integrin subunit alpha M)
- ITGAX (integrin subunit alpha X)
- NCF4 (neutrophil cytosolic factor 4)
- FCGR1A (Fc gamma receptor Ia)
- FCER1G (Fc epsilon receptor Ig)
- SIGLEC7 (sialic acid binding Ig like lectin 7)
- CD300LF (CD300 molecule like family member f)
- CSF1R (colony stimulating factor 1 receptor)
- TLR8 (toll like receptor 8)
- LY86 (lymphocyte antigen 86)
- SPI1 (Spi-1 proto-oncogene)
- MS4A14 (membrane spanning 4-domains A14)
- FLT3 (fms related receptor tyrosine kinase 3)
- ADGRE1 (adhesion G protein-coupled receptor E1)
- SIGLEC9 (sialic acid binding Ig like lectin 9)
- MPEG1 (macrophage expressed 1)
- MNDA (myeloid cell nuclear differentiation antigen)
- CYTH4 (cytohesin 4)
